Organism: Rattus norvegicus
Source: Rat Genome Database disease ontology annotations
Evidence codes: ISO sequence orthology

Genes annotated directly (1):
- Wdr36 (WD repeat domain 36): ISO from CTD; ISO from OMIM; ISO from ClinVar PMID:15677485

Disease: Glaucoma 1, Open Angle, G
Identifier: DOID:9008133
Synonyms: GLC1G; WDR36-RELATED CONDITION
Parent terms: is a primary open angle glaucoma
